Organism: Homo sapiens
Source: MSigDB 2026.2.Hs, Human Phenotype Ontology

Members (155):
PYROXD1 SMAD3 MYF5 EIF4A2 PGM2L1 CDKL5 SCO2 MTRFR LRMDA PPFIA3 ANKH SLC35A2 RNU5B-1 UBR5 ATP1A3 GNB2 SLC2A1 RP1L1 LRRC7 AFF4 CRIPT ALMS1 NRL MSL2 MRPS2
SALL2 TUBB2B ADNP UNC13A ACADSB ALPK3 PUF60 WARS2 PTPMT1 TRAPPC11 MC1R NEDD4L RHOBTB2 DHRS3 RERE DPAGT1 TMEM67 NONO ADGRG1 LRAT KCNJ13 GJA8 HPDL KDM6B KDM2B
TRA2B ZC4H2 TGFBR1 GMPPA SLC6A8 CRB1 CACNA1F TGFBR2 SON WT1 HNRNPH2 TUBA1A ARID2 RNU6ATAC FBXW11 PYCR2 AIMP1 AHDC1 RPL10 GRIA1 FGF10 ATRX NR2F1 SPATA7 ALDH3A2
BLOC1S3 PCDHGC4 DNMBP EXOC8 POLRMT FDXR SIAH1 RPE65 TRPM3 ARPC4 CABP4 MADD KIF21A GJA5 ATP13A2 H4C5 NAV3 CACNA1A IFT27 PRPS1 PAX6 DYRK1A SLC32A1 OTX2 ADD3
SLC25A46 NGLY1 UBAP2L FGFR2 COL25A1 PRR12 PORCN GNB1 BCOR TUBB3 KDM1A NMNAT1 HADHA TBX1 AFG2A EFNB1 HMX1 LCA5 UFSP2 RAB3A WDR11 POGZ COL4A1 ATP1A2 SCN2A
UBE3A CDH11 LIM2 ADARB1 CBS CDC42 ITPR1 PHOX2A HACE1 SOX5 MRPS34 RNH1 BCORL1 THOC2 FGFR3 OCA2 PRPH2 CRELD1 LYRM7 SLC17A5 RPGRIP1 PTRH2 MED16 MT-TL2 TYR
FBN1 RNF2 GALNT2 SLC1A3 TAF2

Set: HP_EXODEVIATION
Exodeviation. A manifest or latent ocular deviation in which one or both eyes tends to deviate temporally. [https://orcid.org/0000-0003-0986-4123]
Exact source: HP:0020049
